Organism: Homo sapiens
Source: miEAA, miRPathDB GO Biological process mature

microRNAs (1):
- hsa-miR-605-5p

microRNA set: regulation of branch elongation involved in ureteric bud branching
